Set: DOLK
Species: Homo sapiens
Database: Harmonizome dataset Pathway Commons Protein-Protein Interactions
Description: dolichol kinase. The protein encoded by this gene catalyzes the CTP-mediated phosphorylation of dolichol, and is involved in the synthesis of Dol-P-Man, which is an essential glycosyl carrier lipid for C- and O-mannosylation, N- and O-linked glycosylation of proteins, and for the biosynthesis of glycosyl phosphatidylinositol anchors in endoplasmic reticulum. Mutations in this gene are associated with dolichol kinase deficiency.[provided by RefSeq, Apr 2010] (NCBI Entrez Gene Database, 22845)
Link: http://www.ncbi.nlm.nih.gov/gene/22845
Set type: interacting protein
Association: protein-protein associations from low-throughput or high-throughput protein-protein interaction data
Measurement: association by data aggregation

Genes (2):
CREB3, UBC
